Gene set: PMC5161687-NIHMS805890-supplement-supp table2.xlsx-Table3c - TF UP-Extended Data Table 3C Upstream Regulator Transcription Factor Analysis Of Upregulated DEGs Upon DR In Wt And Ercc1
Species: Homo sapiens
Database: Enrichr library Rummagene signatures
Study: PMC5161687
Set type: gene sets mined from supplementary tables of open-access papers
Resource: https://rummagene.com/

Labelled up (26):
CEBPA, CEBPB, CREB1, FOXC2, FOXO1, FOXO3, FOXO4, GATA1, GMNN, HIF1A, HNF1A, HOXA10, JUN, KLF4, KMT2D, LHX1, MLXIPL, NFE2L2, PPARGC1A, SIRT2, SMARCB1, SOX1, SOX3, SREBF1, SREBF2,
STAT6
